Gene list: MP_ABNORMAL_PULMONARY_ARTERY_MORPHOLOGY
Species: Mus musculus
Database: MSigDB 2026.2.Mm, Mammalian Phenotype Ontology
Description: any structural anomaly of the artery that arises from the right ventricle and conveys unaerated blood to the lungs
Exact source: MP:0000484

Members (59):
Lama5, Epas1, Lox, Dync2h1, Sod3, Cited2, Nos3, Pdgfrb, Fgfr2, Slc6a4, Vegfa, Map2k1, Cplane2, Tgfb2, Adora2a, Jmjd6, Psph, Ptk7, Gja5, Ptger4, Vegfb, Atp13a3, Foxf1, Nprl3, Hey2,
Ntf3, Hif3a, Ephb4, Gt(ROSA)26Sor, Mgp, Fgf10, Rere, Amn, Shh, Wnt5a, Dnah11, Cav1, Rxra, Cplane1, Plvap, Adam19, Nkx2-5, Bmp10, Cdo1, Foxm1, Cntrl, Fuz, Dnah5, Eln, Ddah1,
Bmpr2, Ift88, Vip, Kif7, Rarb, Nrp1, Wfdc2, Tbc1d32, Cavin2
